# mitotic spindle defective early emb WBPhenotype:0001102

Organism: Caenorhabditis elegans
Source: WormEnrichr library RNAi Phenotypes WormBase 2018
Set type: genes associated with a phenotype

Genes (77):
gpr-1, hcp-4, lit-1, tba-2, mis-12, bir-1, lin-5, rsa-2, ric-8, drsh-1, cgh-1, lis-1, mec-12, dhc-1, dnj-12, ify-1, F26E4.2, pph-4.1, ima-2, hcp-2, dnc-1, nex-2, kin-19, npp-9, glp-4,
car-1, spd-1, air-2, gpr-2, dsh-1, spr-5, Y65B4BL.6, ran-3, tac-1, lpin-1, mbk-2, tbb-2, cdc-48.3, tba-1, Y41C4A.7, H04D03.6, kbp-1, tbb-1, zyg-9, spd-5, cmd-1, src-1, tba-4, ran-2, imb-1,
tbg-1, sas-5, sur-6, mig-5, mom-5, kbp-2, paa-1, pry-1, ama-1, pop-1, goa-1, wrm-1, apr-1, gsk-3, Y48G8AL.15, klp-19, let-92, fbxa-216, ran-1, spd-2, epg-2, hcp-1, cls-2, tpxl-1, gpa-16,
tra-1, dnc-2
